Organism: Arabidopsis thaliana
Source: Gene Ontology annotations
Aspect: biological process
Evidence codes: IBA biological aspect of ancestor

Genes annotated directly (1):
- ADSS (adenylosuccinate synthase): involved in, IBA

Further genes annotated to more specific terms (16):
ASE1, ASE2, ASE3, AT1G31220, AT1G36280, AT2G05140, AT2G37690, AT4G17360, AT4G18440, AT5G47435, FAC1, HGPT, PUR2, PUR4, PUR5, PUR7

GO term: IMP metabolic process
The chemical reactions and pathways involving IMP, inosine monophosphate.
Identifier: GO:0046040
Synonyms: IMP metabolism
Parent terms: is a purine ribonucleotide metabolic process; is a purine ribonucleoside monophosphate metabolic process
Child terms with annotated genes: IMP biosynthetic process (16)
